Gene set: regulation of keratinocyte differentiation (GO:0045616)
Species: Danio rerio
Database: FishEnrichr library GO Biological Process GeneRIF Predicted zscore
Set type: genes predicted for the term from their co-expression with genes already linked to it

Genes (99):
erbb3a, cfl1l, irx7, pou5f3, ftr82, vangl2, cldnb, pitpnaa, grhl3, tnpo2a, arf1, wnt11, prpf8, itpr3, tp63, sppl3, uhrf1, ctnna1, galnt3, pard6gb, anln, cdh1, lum, pak4, cyp26a1,
gcm2, chd8, mxtx2, tp53bp2a, ajuba, ncaph, vgll4l, akap12b, myh9a, rac1a, rarab, ddx39ab, micall2a, sall4, ror2, krt8, foxq1a, smad5, ackr3b, dvl2, anxa3a, clcn2c, nucleolin, esco2, tmprss4a,
ippk, llgl2, cdt1, fbl, aqp3a, her5, hcfc1a, csnk1da, ncapd2, cdc25b, wee1, grhl1, ptbp1a, ctcf, lpar2b, cxadr, racgap1, ddx46, net1, ism1, cd2ap, nolc1, nox1, dlx3b, jupa,
fgfr1a, plxnb2a.1, gspt1l, ctnnb2, dtl, epcam, foxq1b, akt2, elavl1a, tfap2c, hmmr, atp1a1a.2, nanog, pip5k1aa, inppl1a, panx1a, tjp3, elovl7b, tdgf1, klf17, snai1a, gata3, lpar3, alcamb
